Curated Gene Ontology annotations of one organism
Evidence codes: ISS sequence or structural similarity

mitochondrial inner membrane (cellular component, GO:0005743)
- MT-CYB (Cytochrome b): located in, ISS

Organism: Ochotona annectens
